Senile Tremor
Homo sapiens, DisGeNET, curated associations

UMLS: C0149840
Class: Sign or Symptom

Associated genes (9):
- ACHE (acetylcholinesterase (Yt blood group)): score 0.30; CTD; 1 papers
- ADORA2A (adenosine A2a receptor): score 0.30; CTD; 1 papers
- ADRB2 (adrenoceptor beta 2): score 0.30; CTD; 4 papers
- ATP7A (ATPase copper transporting alpha): score 0.30; CTD; 1 papers
- CHRM4 (cholinergic receptor muscarinic 4): score 0.30; CTD; 1 papers
- CYP2D6 (cytochrome P450 family 2 subfamily D member 6 (gene/pseudogene)): score 0.30; CTD; 1 papers
- HTR1A (5-hydroxytryptamine receptor 1A): score 0.30; CTD; 1 papers
- SCN8A (sodium voltage-gated channel alpha subunit 8): score 0.30; CTD; 1 papers
- TRH (thyrotropin releasing hormone): score 0.30; CTD; 2 papers
